Set: LN-235
Species: Homo sapiens
Database: Enrichr library DepMap CRISPR GeneDependency CellLines 2023
Set type: genes whose CRISPR knockout reduces the fitness of a cancer cell line
Resource: https://depmap.org/

Genes (365):
AAAS AASDHPPT ABHD17A ACD ADAM11 ADAT2 ADAT3 AGAP9 AIFM1 AKR1B15 AKR1D1 AKT1 ALG10B ANAPC13 ANGPTL6 ANKRA2 ANXA8L1 APH1A ARHGAP11A ARID1A ARID2 ARMC5 ARPC2 ASCC3 ASS1
ATF7 ATXN10 B3GNT9 BCS1L BIRC2 BLTP2 BRAT1 BRD2 C17orf58 C18ORF21 C19orf25 C1D C1orf122 CACNA1G CAD CASC3 CBFB CCDC137 CCNE1 CD276 CD2BP2 CDK5RAP3 CDS2 CEND1 CENPB
CEP131 CEP55 CHD1 CHTF18 CHTF8 CITED4 CLTCL1 CNOT7 CNOT9 COA7 COX8A CPSF7 CTC1 CTDNEP1 CUL2 DCTN1 DDN DEFB129 DHX35 DICER1 DNAJA1 DNAJC13 DNLZ DOLK DSCC1
DUXA E2F1 E2F3 EDC4 EGLN1 EGR4 EIF3K ELAVL1 ELMO2 EMC2 ENDOD1 ENPP7 EPC2 EPN3 EPOP EXT1 FAAP100 FAAP20 FAF2 FAM185A FAM229A FAM50A FAR2 FBLIM1 FBXO11
FERMT2 FGFR1 FKBP1A FOXK1 FOXO3 FOXO3B FPGS FRG1 GATC GGN GGNBP2 GJA3 GLRX3 GM2A GNB2 GNG5 GOLGA8N GP1BB GPATCH1 GPI GTSE1 H1-2 H2AC25 H2AC8 H3-4
H3C1 H4C1 HAP1 HEATR3 HECTD1 HEXIM1 HMGN1 HNRNPA0 HNRNPR HSF1 HUS1 ICAM5 IGSF3 IL9R ILK INHBE INS INTS15 IQCC IRX3 ISCA1 ITGAV ITGB5 JTB JUN
JUNB KATNB1 KCTD10 KDR KDSR KIF18B KIFBP KLF16 KLHL11 KPNA2 KRTAP10-9 KRTAP5-1 LAMTOR1 LAMTOR4 LELP1 LEMD2 LGALS9B LLPH LMNA LMNB1 LRRC37A3 LRRC73 LSM12 LST1 LUC7L2
MAEA MAFK MAIP1 MAP3K11 MAPK13 MAPKAP1 MARCHF5 MCMBP MCRIP2 MED7 MEMO1 METTL1 METTL15 METTL17 MPRIP MRE11 MRPL16 MRPL17 MRPL19 MRPL48 MRPL51 MRPL58 MRPS18B MRPS25 MRPS28
MRPS35 MRPS9 MT1F MYO1H MZT2A NAF1 NCKAP1 NCOA5 NDE1 NFE2L1 NFRKB NGLY1 NME2 NPB NR2C2AP NSMCE1 NUFIP2 NUP35 NUTM2A OR1D5 OR1E2 OR4C46 OR4N2 ORC3 OST4
PABIR1 PAFAH1B3 PAK2 PCYT2 PDCD5 PDCD6IP PDCL3 PDGFRA PDPR PGAP6 PGP PIK3CB PIK3R4 PNKP POC1A POLE3 POLE4 POM121 POTEF PPP1R1A PPP4R3A PRCC PRDM10 PRDX2 PRRC2A
PRRC2C PSTK PTK2 PTMS PTTG1 PXN RAB1A RAB7A RALY RANBP1 RANBP3 RANBP9 RAPGEFL1 RASA4 RBSN RELA REV1 RGP1 RHBDF1 RICTOR RNF181 RNF207 RNF40 RPP25L RPRD1B
RPUSD4 RTRAF RUNX1 SCARF1 SCRN2 SELENOH SELENON SETD5 SIX1 SLC16A1 SLC19A2 SLC25A28 SLC3A2 SLFNL1 SLK SMIM3 SMPD4 SNAP29 SOCS3 SOWAHC SOX10 SPCS1 SPECC1L SRCIN1 SRRD
SRRM2 SRSF4 STAT3 STAT5A STN1 STX4 STXBP3 SUGP2 SVBP TACC3 TADA2A TAF1D TCERG1 TGFBR1 THOC6 TIPRL TLN1 TMEM242 TMEM38B TMEM39B TNFRSF12A TNPO1 TNS3 TOR2A TPRKB
TRAF2 TRIM9 TRMT61A TSEN34 TSPAN31 TUSC2 UBA5 UBA6 UBALD2 UBE2H UBE2J2 UBE2S UBE2V1 UCHL5 UFC1 UFL1 UFM1 UGT2B11 USP18 USP32 VCL VPS45 VPS4A VWCE WAC
WDR26 WDR44 WIPF2 WNT1 XYLT2 YPEL3 ZC3H10 ZFC3H1 ZFP36L1 ZFX ZNF268 ZNF593 ZNF638 ZNG1A ZSWIM8
